Set: LINC00423
Species: Homo sapiens
Database: Enrichr library lncHUB lncRNA Co-Expression
Set type: genes whose expression correlates most with the named gene across public RNA-seq samples
Resource: https://amp.pharm.mssm.edu/lnchub/

Genes (100):
PLPP3 MTCH1 ECRG4 WDR86 LCN12 SNX5 KLHL2 CTNNAL1 SFTA3 ZNF430 AFAP1L2 S100A5 ZNF486 MUC15 ENTPD1 SNX1 CITED1 TMEM243 LONRF2 SH3BGRL2 NPC2 ST3GAL5 BHLHE41 SDC4 GABRB2
RFTN1 NPNT TCTN3 SLC27A6 CLIP4 SLC5A3 ZSWIM5 RXRG LCA5 RTL4 C1orf115 GFRA3 LMO3 ARMCX6 CPVL OR4D6 HIRA VSTM4 LINC02881 DRC11 SPRING1 LPAR5 APLP2 SHROOM4 BMAL1
PTPRM DHRS3 CTSB TSHR ALOX15 TCERG1L INPP5K SHE ITGA9 MGAT4C JADE1 ZCCHC12 LCN10 RAPGEF3 RNF146 PROS1 DTX4 DAPK2 ARMCX2 AFF1 FRMD3 GRAMD2B TRPC5 OR5A1 ARMCX3
INHBB ATP13A4 CRYGN ZBED2 DCSTAMP KCNJ16 FSCN2 PPP1R21 RAB27A NOD1 PLCE1 PDE5A DMRT1 DOCK9 LMBRD1 NYX NKX2-1 DUSP6 SLC17A5 TRAK2 UACA CABS1 RHOXF1 TG NAB2
